Organism: Homo sapiens
Source: Enrichr library Rummagene transcription factors
Set type: gene sets mined from supplementary tables of open-access papers
Resource: https://rummagene.com/

Genes (13):
- SRC (SRC proto-oncogene, non-receptor tyrosine kinase)
- PIK3R1 (phosphoinositide-3-kinase regulatory subunit 1)
- GRB7 (growth factor receptor bound protein 7)
- GRAP2 (GRB2 related adaptor protein 2)
- PIK3R2 (phosphoinositide-3-kinase regulatory subunit 2)
- PLCG1 (phospholipase C gamma 1)
- RASA1 (RAS p21 protein activator 1)
- GRB2 (growth factor receptor bound protein 2)
- PTPN11 (protein tyrosine phosphatase non-receptor type 11)
- CRKL (CRK like proto-oncogene, adaptor protein)
- INPPL1 (inositol polyphosphate phosphatase like 1)
- SHC1 (SHC adaptor protein 1)
- PTPN6 (protein tyrosine phosphatase non-receptor type 6)

Gene list: PMC4083110-supp M113.034876 mcp.M113.034876-9.xlsx-AR-KIT-MET-GAB1 IntACT-SH2 Domain AR
Study: PMC4083110
